protein localization to ciliary inversin compartment
Xenopus tropicalis, Gene Ontology annotations

A process in which a protein is transported to, or maintained in, a location within a ciliary inversin compartment.

Identifier: GO:1904108
Synonyms: protein localisation in ciliary inversin compartment; protein localisation to ciliary inversin compartment; protein localization in ciliary inversin compartment
Parent terms: is a protein localization to cilium
Aspect: biological process
Evidence codes: IBA biological aspect of ancestor

Genes annotated directly (2):
- ankrd24 (ankyrin repeat domain 24): involved in, IBA
- XB5813854 (provisional ortholog of ankyrin repeat domain 52): involved in, IBA
